CTCF_fibroblast of foreskin _hg19_1
Homo sapiens, Harmonizome dataset ENCODE Transcription Factor Binding Site Profiles

Set type: transcription factor binding site profile
Association: gene-transcription factor binding site profile associations by binding of transcription factor near transcription start site of gene in cell line
Measurement: transcription factor DNA-binding by ChIP-seq

Genes (2164):
A2ML1, AAA1, AAAS, AADACL4, AADAT, AAMDC, AANAT, AARS2, AASDHPPT, ABCA1, ABCA15P, ABCA17P, ABCA2, ABCA3, ABCA7, ABCB10, ABCB7, ABCB8, ABCC10, ABCC3, ABCC4, ABCC5, ABCD1, ABCD2, ABCD4,
ABCE1, ABCF2, ABHD14A, ABHD14A-ACY1, ABHD14B, ABHD15, ABHD17C, ABHD18, ABHD4, ABHD5, ABHD6, ABHD8, ABI1, ABITRAM, ABL1, ABLIM3, ABR, ABT1, ABTB2, ABTB3, ACAA1, ACAD11, ACADVL, ACAP3, ACAT1,
ACBD4, ACBD5, ACBD7, ACCS, ACER3, ACHE, ACIN1, ACKR1, ACKR3, ACOT11, ACOT12, ACOT13, ACOT7, ACOX1, ACP2, ACSF2, ACSM1, ACSS1, ACSS2, ACTB, ACTC1, ACTL10, ACTL6A, ACTL8, ACTL9,
ACTN1, ACTR1A, ACTR1B, ACTR3, ACTR8, ACVR1, ACVR1C, ACY1, ACYP1, ACYP2, ADAM11, ADAM12, ADAM15, ADAM17, ADAM19, ADAM30, ADAM32, ADAMTS1, ADAMTS10, ADAMTS12, ADAMTS14, ADAMTS15, ADAMTS16, ADAMTS17, ADAMTS19,
ADAMTS2, ADAMTS3, ADAMTS5, ADAMTS6, ADAMTS7, ADAMTS8, ADAMTS9, ADAMTS9-AS2, ADAMTSL2, ADAMTSL4, ADAMTSL5, ADAP1, ADAP2, ADAT1, ADCK1, ADCK5, ADCY1, ADCY4, ADCYAP1, ADD2, ADGRA2, ADGRB2, ADGRE2, ADGRG3, ADGRG6,
ADIRF, ADISSP, ADK, ADM, ADM5, ADNP, ADORA1, ADORA2B, ADPGK, ADPRM, ADPRS, ADRA1B, ADRA1D, ADRA2A, ADRA2B, ADRA2C, ADRB3, ADRM1, ADSL, ADSS1, ADSS2, AFAP1L2, AFF1, AFG3L2, AFMID,
AFP, AFTPH, AGAP3, AGBL1, AGBL3, AGBL5, AGFG1, AGMAT, AGO1, AGO2, AGPAT5, AGRN, AGTRAP, AHCY, AHCYL1, AHI1, AHNAK, AHSA1, AHSG, AIF1L, AIFM2, AIG1, AIMP2, AIP, AIPL1,
AIRIM, AJAP1, AJM1, AJUBA, AK3, AK4, AK9, AKAP1, AKAP12, AKAP5, AKAP8L, AKR1B1, AKR1B15, AKR1C2, ALAD, ALCAM, ALDH16A1, ALDH1A2, ALDH1B1, ALDH3A2, ALDH3B1, ALDH5A1, ALDH7A1, ALDH9A1, ALDOA,
ALG10, ALG10B, ALG11, ALG13, ALG1L1P, ALG3, ALG5, ALG8, ALG9, ALK, ALKBH1, ALKBH2, ALKBH4, ALKBH5, ALKBH8, ALMS1, ALOX12P2, ALOXE3, ALPK3, ALPL, ALS2CL, AMACR, AMDHD1, AMER1, AMFR,
AMIGO2, AMIGO3, AMPD3, AMZ1, ANAPC10, ANAPC2, ANAPC4, ANGEL1, ANGPT1, ANGPT2, ANGPTL5, ANKAR, ANKH, ANKIB1, ANKK1, ANKLE1, ANKMY1, ANKRD10, ANKRD11, ANKRD13B, ANKRD13C, ANKRD13D, ANKRD17, ANKRD18A, ANKRD18B,
ANKRD18DP, ANKRD19P, ANKRD2, ANKRD20A2P, ANKRD20A3P, ANKRD20A4P, ANKRD27, ANKRD30BL, ANKRD31, ANKRD33, ANKRD36, ANKRD36B, ANKRD39, ANKRD46, ANKRD50, ANKRD52, ANKRD53, ANKRD6, ANKRD63, ANKS6, ANO3, ANO6, ANO9, ANP32B, ANTKMT,
ANTXR1, ANXA11, ANXA2P2, ANXA2R, ANXA4, ANXA5, ANXA7, AOC2, AOX1, AP1AR, AP1G2, AP1S2, AP1S3, AP2A2, AP3B1, AP3M1, AP3M2, AP3S1, AP4B1, AP4E1, AP5M1, AP5S1, APAF1, APBA1, APBA2,
APBA3, APBB2, API5, APLF, APLP2, APMAP, APOA1, APOA5, APOB, APOBEC1, APOBEC3B, APOBEC3C, APOC3, APOD, APOE, APOL2, APOO, APP, APRT, AQP3, AQP6, AQP7, AQP7P1, AQR, ARAF,
ARB2A, AREG, ARF4, ARF5, ARF6, ARFGAP2, ARFIP1, ARFRP1, ARG2, ARHGAP11A, ARHGAP12, ARHGAP19, ARHGAP19-SLIT1, ARHGAP20, ARHGAP21, ARHGAP22, ARHGAP24, ARHGAP26, ARHGAP27, ARHGAP29, ARHGAP40, ARHGAP42, ARHGDIA, ARHGEF12, ARHGEF16,
ARHGEF17, ARHGEF2, ARHGEF39, ARHGEF40, ARID2, ARID3B, ARID5A, ARID5B, ARIH1, ARIH2, ARIH2OS, ARK2N, ARL15, ARL2, ARL2-SNX15, ARL3, ARL4A, ARL5C, ARL6IP1, ARL6IP6, ARL8B, ARL9, ARMC10, ARMC12, ARMC5,
ARMCX5, ARMCX5-GPRASP2, ARMCX6, ARMH3, ARPC1A, ARPC3, ARPC5L, ARPP19, ARRB1, ARRB2, ARRDC3, ARSA, ARSB, ARSI, ARSJ, ARSK, ARTN, ARV1, ARVCF, ASAH1, ASAP1, ASAP1-IT1, ASAP2, ASAP3, ASB6,
ASB8, ASB9P1, ASF1A, ASF1B, ASIC1, ASL, ASNSD1, ASPHD1, ASRGL1, ASTL, ATAD1, ATAD2, ATAD2B, ATCAY, ATF1, ATF4, ATF7IP, ATG101, ATG12, ATG13, ATG16L1, ATG16L2, ATG2A, ATL1, ATL2,
ATL3, ATM, ATMIN, ATN1, ATOH8, ATOSA, ATOSB, ATP10D, ATP1B1, ATP1B3, ATP2A2, ATP2B4, ATP5F1D, ATP5MC2, ATP5MC3, ATP5ME, ATP5MG, ATP5MJ, ATP6V0A1, ATP6V0A4, ATP6V0CP3, ATP6V0D1, ATP6V0E1, ATP6V0E2, ATP6V1A,
ATP6V1D, ATP6V1F, ATP6V1G2, ATP7A, ATP7B, ATP8B2, ATP8B3, ATP9A, ATP9B, ATXN1, ATXN2L, ATXN3, ATXN7L3, ATXN7L3B, AURKAIP1, AVIL, AVPI1, AVPR1A, AVPR1B, AXIN1, AZGP1P1, AZI2, AZIN1, B2M, B3GALNT2,
B3GALT4, B3GALT6, B3GAT2, B3GLCT, B3GNT9, B4GALNT1, B4GALT3, B4GALT4, B4GALT7, BACC1, BACE1, BACE2, BACH2, BAD, BAG1, BAG2, BAG3, BAIAP2L1, BAK1, BAMBI, BANF1, BANK1, BANP, BAP1, BARX2,
BASP1, BATF2, BATF3, BAZ1B, BAZ2A, BBIP1, BBS1, BBS10, BBS12, BBS5, BCAM, BCAP31, BCAR3, BCAS4, BCAT1, BCAT2, BCL11A, BCL11B, BCL2, BCL2L1, BCL2L10, BCL2L11, BCL2L13, BCL6B, BCL7C,
BCLAF1, BCO2, BCORP1, BCR, BCRP2, BCS1L, BDH2, BDNF, BDP1, BECN1, BEND3, BEND6, BEST4, BEX5, BGN, BHLHE40, BHLHE41, BHMT, BICD1, BICD2, BICDL1, BICDL2, BICDL3P, BICRA, BICRAL,
BIK, BIN1, BIRC2, BIRC3, BIRC7, BIVM, BKGD, BLID, BLM, BLOC1S3, BLOC1S5, BLOC1S5-TXNDC5, BLVRB, BMERB1, BMF, BMP1, BMP4, BMPER, BMPR1A, BNIP1, BNIP2, BNIP3L, BOD1, BOD1L1, BOLA3,
BOLA3-DT, BOLL, BPGM, BPI, BPIFA1, BPIFA2, BPTF, BRAF, BRAT1, BRCA1, BRD4, BRD7, BRD8, BRF2, BRI3BP, BRIX1, BRPF3, BRWD1, BRWD1-AS1, BRWD3, BSG, BTBD1, BTBD17, BTBD18, BTBD19,
BTBD7, BTBD8, BTC, BTD, BTF3, BTG1, BTG2, BTG4, BTN2A1, BTN2A3P, BYSL, BZW1, C10orf88, C10orf90, C11orf16, C11orf24, C11orf86, C12orf42, C12orf56, C12orf57, C12orf71, C14orf119, C14orf132, C15orf40, C15orf61,
C16orf86, C16orf95, C18orf54, C19orf12, C19orf25, C19orf44, C1GALT1, C1orf115, C1orf174, C1orf21, C1orf210, C1orf220, C1orf50, C1orf52, C1orf54, C1orf56, C1QB, C1QBP, C1QC, C1QL1, C1QL3, C1QL4, C1QTNF1, C1R, C1RL,
C1RL-AS1, C1S, C20orf203, C20orf96, C21orf58, C22orf31, C2CD3, C2CD4A, C2CD5, C2orf42, C2orf66, C2orf81, C3orf18, C3orf36, C3orf49, C3orf52, C4orf46, C5orf15, C5orf22, C5orf63, C6orf89, C8G, C8orf82, C9orf163, C9orf40,
C9orf50, CA11, CA13, CA14, CA2, CAAP1, CAB39, CAB39L, CABCOCO1, CABLES2, CABP1, CACHD1, CACNA1C, CACNA1H, CACNA1S, CACNA2D1, CACNB3, CACNG7, CACYBP, CADM1, CADM2, CADPS, CAGE1, CALB2, CALCB,
CALHM5, CALM2, CALR3, CAMK1D, CAMK2D, CAMK4, CAMLG, CAMTA1, CAMTA2, CAPG, CAPN1, CAPN5, CAPN7, CAPRIN2, CAPZA2, CARD8, CARD9, CARINH, CARM1, CARNMT1, CARS1, CASC2, CASD1, CASKIN1, CASKIN2,
CASP10, CASP2, CASP3, CASP6, CASP7, CASP8, CASP9, CASTOR1, CASTOR3P, CATIP, CATSPER4, CATSPERD, CATSPERG, CATSPERT, CAV1, CBL, CBLL1, CBLN2, CBR4, CBX2, CBX4, CBX6, CBX8, CBY3, CC2D1B,
CC2D2B, CCBE1, CCDC102A, CCDC106, CCDC107, CCDC110, CCDC117, CCDC124, CCDC127, CCDC142, CCDC144A, CCDC144BP, CCDC144CP, CCDC144NL, CCDC148, CCDC149, CCDC150, CCDC163, CCDC171, CCDC175, CCDC178, CCDC18, CCDC180, CCDC184, CCDC38,
CCDC39, CCDC42, CCDC43, CCDC59, CCDC6, CCDC63, CCDC66, CCDC7, CCDC71L, CCDC73, CCDC8, CCDC80, CCDC83, CCDC85A, CCDC85B, CCDC87, CCDC88A, CCDC88C, CCDC90B, CCDC97, CCER1, CCL1, CCL27, CCL8, CCN1,
CCN2, CCNA2, CCNB2, CCND1, CCNDBP1, CCNE2, CCNF, CCNI2, CCNJ, CCNK, CCNL1, CCNL2, CCNT1, CCNT2, CCP110, CCPG1, CCR1, CCR10, CCR5, CCRL2, CCS, CCT2, CCT3, CCZ1, CCZ1B,
CD14, CD160, CD164, CD1B, CD22, CD24, CD274, CD276, CD300LG, CD38, CD55, CD58, CD6, CD80, CD82, CD83, CD8A, CDA, CDADC1, CDAN1, CDC14A, CDC20, CDC20B, CDC25B, CDC26,
CDC27, CDC34, CDC37, CDC37L1, CDC40, CDC42BPA, CDC42BPB, CDC42BPG, CDC42EP1, CDC42EP2, CDC42EP4, CDC42SE1, CDC42SE2, CDC45, CDC7, CDC73, CDCA4, CDCA5, CDCA7L, CDCA8, CDH11, CDH13, CDH2, CDH22, CDH23,
CDH24, CDH4, CDHR2, CDIPT, CDK13, CDK14, CDK17, CDK20, CDK2AP1, CDK2AP2, CDK3, CDK5, CDK5RAP1, CDK5RAP3, CDK9, CDKL4, CDKN1C, CDKN2A, CDKN2A-AS1, CDKN2AIP, CDKN2B, CDKN2B-AS1, CDKN2C, CDKN2D, CDKN3,
CDON, CDR2L, CDRT15P3, CDRT7, CDS2, CDV3, CDX1, CDYL2, CEACAM1, CEACAM3, CEACAM5, CEACAM6, CEACAM8, CEBPA, CEBPB, CEBPD, CEBPE, CEBPG, CECR3, CELF1, CELF3, CELF5, CELSR3, CEMIP, CEMP1,
CENATAC, CENPA, CENPB, CENPF, CENPL, CENPM, CENPN, CENPO, CENPS, CENPS-CORT, CEP104, CEP120, CEP126, CEP135, CEP152, CEP162, CEP20, CEP350, CEP43, CEP57, CEP70, CEP85, CEP95, CERCAM, CERK,
CERKL, CERS1, CES2, CES3, CETN4P, CFAP119, CFAP161, CFAP184, CFAP20, CFAP206, CFAP276, CFAP299, CFAP410, CFAP418, CFAP52, CFAP58, CFAP61, CFAP68, CFAP69, CFAP77, CFAP90, CFL1, CFL1P1, CFLAR, CFLAR-AS1,
CGB1, CGB2, CGB7, CGRRF1, CHAC2, CHAF1A, CHCHD10, CHCHD4, CHCHD5, CHCHD6, CHCT1, CHD1L, CHD2, CHD5, CHD9, CHDH, CHEK1, CHEK2, CHEK2P2, CHGB, CHLSN, CHMP4A, CHMP5, CHN1, CHP1,
CHPF, CHPT1, CHRM1, CHRNA3, CHRNA5, CHRNA7, CHRND, CHRNE, CHST11, CHST12, CHST13, CHST2, CHST7, CHUK, CIAO1, CIAO2B, CIART, CIB1, CIB2, CIDEB, CILP, CIMIP2C, CIMIP5, CIROZ, CISD3,
CISH, CITED2, CITED4, CIZ1, CKB, CKLF, CKLF-CMTM1, CKS1B, CLASP2, CLCF1, CLCN2, CLCN3, CLDN1, CLDN2, CLDN23, CLDN3, CLDN6, CLEC11A, CLEC12B, CLGN, CLIP1, CLIP3, CLN3, CLOCK, CLPB,
CLSPN, CLTA, CLTB, CLU, CLUHP3, CLUL1, CMAHP, CMKLR1, CMPK1, CMSS1, CMTM3, CMTM4, CMTM8, CNEP1R1, CNIH1, CNIH3, CNKSR2, CNN3, CNNM1, CNNM2, CNNM3, CNNM4, CNOT11, CNOT4, CNOT6L,
CNPPD1, CNPY1, CNPY2, CNPY3, CNTFR, CNTNAP1, CNTNAP5, CNTROB, COA1, COBLL1, COCH, COG1, COG2, COG3, COG6, COG8, COIL, COL11A1, COL12A1, COL13A1, COL14A1, COL16A1, COL18A1, COL19A1, COL1A1,
COL1A2, COL20A1, COL21A1, COL23A1, COL26A1, COL27A1, COL5A1, COL5A2, COL6A2, COL6A4P1, COL8A1, COL8A2, COL9A2, COLCA1, COLEC11, COMMD2, COMMD6, COMMD7, COMMD8, COMTD1, COPRS, COPS4, COPS5, COPS7B, COPS8,
COPZ1, COPZ2, COQ10A, COQ10B, COQ2, COQ5, CORIN, CORO1C, CORO2A, CORO2B, CORO7, CORO7-PAM16, COX11, COX14, COX15, COX20, COX6A1, COX6C, COX7A2L, COX7B, COX8A, COXFA4L3, CPA1, CPE, CPEB1,
CPEB3, CPED1, CPN2, CPNE2, CPNE4, CPNE5, CPNE7, CPNE8, CPS1-IT1, CPSF1, CPSF7, CPT1C, CR2, CRABP2, CRACR2A, CRB2, CRBN, CRCP, CREB1, CREB3, CREB3L1, CREB3L2, CREB3L4, CREB5, CREBRF,
CREBZF, CREG2, CRELD1, CREM, CRH, CRIM1, CRIP1, CRIP3, CRK, CRKL, CRLF3, CRMA, CRNDE, CRY1, CRY2, CRYBB2P1, CRYBG1, CRYM, CRYZ, CSAD, CSDE1, CSF1R, CSF3, CSHL1, CSK,
CSMD3, CSNK1A1, CSNK1G1, CSNK2A2, CSPP1, CSRNP1, CSRNP3, CSRP2, CST9, CSTF3, CT45A1, CT45A6, CT62, CTBP2, CTCF, CTCFL, CTDNEP1, CTDSPL2, CTHRC1, CTIF, CTNNA1, CTNNA3, CTPS1, CTRL, CTSA,
CTSD, CTSK, CTSL, CTSO, CTTNBP2NL, CTXN1, CUEDC2, CUL5, CUTA, CUTC, CUX1, CUX2, CWC27, CWF19L2, CX3CL1, CXADR, CXCL1, CXCL12, CXCL2, CXCL3, CXCL5, CXCR1, CXCR4, CXCR5, CXorf58,
CXorf66, CXXC1, CXXC5, CYB561, CYB561D1, CYB561D2, CYB5A, CYB5D1, CYB5R1, CYB5R4, CYC1, CYFIP2, CYP1B1, CYP20A1, CYP26A1, CYP26C1, CYP2A6, CYP3A7, CYP46A1, CYP4V2, CYP51A1, CYP7B1, CYREN, CYRIB, CYSTM1,
CYTH3, CYTH4, CYTL1, D2HGDH, DAAM1, DAAM2, DAB1, DAB2, DACT1, DACT3, DAD1, DAGLA, DALRD3, DAPK1, DAPK2, DAPK3, DARS2, DAZAP1, DAZAP2, DBIL5P, DBNDD1, DBP, DCAF12, DCAF13, DCAF15,
DCAF17, DCAF5, DCAF6, DCC, DCLK2, DCLK3, DCLRE1B, DCLRE1C, DCTD, DCTN1, DCTN6, DCTPP1, DCUN1D4, DCXR, DDAH1, DDAH2, DDHD1, DDIAS, DDIT3, DDIT4, DDN, DDOST, DDR2, DDX10, DDX11,
DDX18, DDX19B, DDX20, DDX21, DDX23, DDX46, DDX47, DDX5, DDX51, DDX52, DDX55, DDX6, DDX60, DEAF1, DECR1, DECR2, DEF6, DEF8, DEFB121, DEFB123, DEK, DENND1C, DENND3, DENND4B, DENND5B,
DENND6B, DENR, DEPDC1, DEPDC1B, DEPTOR, DESI1, DESI2, DET1, DFFB, DGAT1, DGAT2, DGCR6, DGKA, DGKD, DGKH, DHFR, DHPS, DHRS13, DHRS4, DHRS4-AS1, DHRS4L1, DHRS7, DHTKD1, DHX34, DHX35,
DHX8, DHX9, DIAPH1, DIO3, DIP2B, DIPK1A, DIPK2A, DIRAS2, DIRAS3, DIRC3, DKK1, DKK2, DKKL1, DLC1, DLEC1, DLEU2, DLG4, DLK2, DLL3, DLL4, DLX1, DLX2, DLX3, DMAC2, DMAC2L,
DMC1, DMPK, DMRT2, DMTN, DMXL2, DNAAF1, DNAAF2, DNAAF3, DNAAF5, DNAAF9, DNAH10, DNAH7, DNAJB2, DNAJB8-AS1, DNAJC11, DNAJC16, DNAJC22, DNAJC6, DNASE1, DNER, DNLZ, DNM1, DNM2, DNMBP, DNMT3A,
DNPEP, DNPH1, DNTTIP1, DOC2GP, DOCK3, DOCK5, DOCK6, DOCK8, DOCK8-AS1, DOCK9, DOK2, DOP1A, DPAGT1, DPEP3, DPF2, DPF3, DPH1, DPH6, DPH7, DPP3, DPP8, DPP9, DPY19L1, DPY19L4, DPYSL3,
DPYSL5, DRC12, DRC2, DRC8, DRD1, DRD3, DROSHA, DSEL, DSN1, DTD1, DTL, DTWD1, DTWD2, DTX2, DTX4, DUSP1, DUSP10, DUSP11, DUSP13B, DUSP16, DUSP18, DUSP2, DUSP23, DUSP28, DUSP4,
DUSP5, DUSP7, DUSP9, DVL1, DYNC1LI2, DYNC2H1, DYNLL1, DYNLL2, DYRK2, DYRK3, DYSF, DZIP1L, E2F1, E2F3, E4F1, EAF1, EARS2, EBF2, ECD, ECE2, ECHDC1, ECHDC2, ECI1, ECSIT, EDAR,
EDN1, EDN2, EED, EEF1D, EEF2, EEF2K, EEIG2, EEPD1, EFCAB10, EFCAB11, EFEMP2, EFHD1, EFNA4, EFNB1, EFNB2, EFR3B, EGFEM1P, EGFLAM, EGFR, EGLN2, EGR1, EGR2, EGR3, EGR4, EHBP1L1,
EHD1, EHD2, EHD3, EHD4, EI24, EID2, EID2B, EIF1, EIF1AD, EIF1B, EIF2B2, EIF2B4, EIF2B5, EIF2D, EIF2S1, EIF2S3, EIF3F, EIF3G, EIF3J, EIF4E, EIF4E2, EIF4EBP1, EIF4EBP3, EIF5, EIF5A2,
EIF5B, ELAVL3, ELAVL4, ELF3, ELF5, ELFN1, ELFN2, ELK4, ELL, ELL2, ELL3, ELMO1, ELMO2, ELMO3, ELMOD2, ELN, ELOF1, ELOVL1, ELOVL2, ELOVL4, ELOVL7, ELP5, ELP6, EMC6, EMC9,
EME2, EMID1, EMILIN3, EML3, EML5, EML6, EMP2, ENC1, ENDOG, ENKD1, ENOPH1, ENOSF1, ENOX1, ENPP1, ENTPD6, ENTPD7, ENTREP2, ENTREP3, EOGT, EOLA2, EOMES, EP300, EP400, EPAS1, EPB41L2,
EPB41L4A, EPB41L4A-AS1, EPB41L4B, EPB41L5, EPB42, EPC1, EPC2, EPCIP-AS1, EPHA1, EPHA2, EPHA4, EPHA6, EPHB1, EPHB2, EPHB3, EPHB4, EPHB6, EPHX1, EPHX3, EPO, EPOP, EPOR, EPPIN, EPPIN-WFDC6, EPRS1,
EPS8L2, EPX, ERAS, ERBB3, ERBIN, ERC2, ERCC4, ERCC5, ERCC6L2, ERI2, ERLIN2, ERMARD, ERMN, ERMP1, ERP27, ERP29, ERVK13-1, ESAM, ESCO1, ESPL1, ESPN, ESR1, ESRP1, ESRRA, ESS2,
ESX1, ESYT1, ETFB, ETFDH, ETNPPL, ETS1, ETS2, ETV1, ETV6, ETV7, EVC, EVC2, EVI5L, EXD1, EXD3, EXO1, EXOC2, EXOC5, EXOC8, EXOG, EXOSC1, EXOSC2, EXOSC3, EXOSC6, EXOSC8,
EXT2, EXTL3, EYA1, EYA3, EZH1, F10, F11R, F2R, F2RL1, F5, FA2H, FAAP100, FABP5, FADS1, FADS2, FAF1, FAF2, FAHD2A, FAIM2, FAM107A, FAM111A, FAM124A, FAM131C, FAM133B, FAM149B1,
FAM151B, FAM156A, FAM162A, FAM162B, FAM167A, FAM167B, FAM171A1, FAM171A2, FAM171B, FAM177B, FAM184A, FAM193B, FAM194C, FAM199X, FAM201A, FAM204A, FAM20A, FAM20C, FAM215A, FAM216A, FAM217B, FAM220A, FAM221A, FAM222A, FAM225A,
FAM225B, FAM227B, FAM229B, FAM241A, FAM241B, FAM32A, FAM3C, FAM43A, FAM47E-STBD1, FAM50B, FAM53B, FAM66B, FAM66C, FAM76A, FAM76B, FAM78B, FAM89B, FAM8A1, FANCF, FANCI, FANK1, FAR1, FARS2, FASN, FAT4,
FATE1, FAXC, FBL, FBLN1, FBN2, FBRS, FBRSL1, FBXL13, FBXL19-AS1, FBXL21P, FBXL7, FBXL8, FBXO11, FBXO16, FBXO17, FBXO24, FBXO3, FBXO31, FBXO32, FBXO33, FBXO34, FBXO38, FBXO4, FBXO41, FBXO42,
FBXO43, FBXO46, FBXO48, FBXO6, FBXO7, FBXW11, FBXW5, FCGBP, FCHO2, FCHSD2, FCN3, FCRL6, FDPS, FDX1, FDXACB1, FEM1A, FEM1B, FERMT1, FERMT2, FERMT3, FES, FFAR1, FGD6, FGF1, FGF14-IT1,
FGF18, FGF19, FGF2, FGF7, FGF8, FGFBP2, FGFBP3, FGFR1, FGFR4, FHIP2A, FHL3, FHOD1, FHOD3, FIBCD1, FIBIN, FIBP, FICD, FIG4, FIGLA, FIGN, FIMP1, FIS1, FITM2, FJX1, FKBP10,
FKBP11, FKBP4, FKBP7, FLI1, FLJ21408, FLJ25758, FLJ33534, FLJ36777, FLJ42351, FLJ42627, FLJ45513, FLNA, FLNB, FLOT2, FLRT2, FLRT3, FLT3LG, FLT4, FLVCR2, FMC1, FMN1, FMN2, FMNL2, FMNL3, FMO4,
FNBP1, FNBP1L, FNDC1, FNDC3A, FNDC3B, FNDC5, FNDC8, FNTA, FNTB, FOCAD, FOSB, FOXA1, FOXA2, FOXA3, FOXC1, FOXD1, FOXD2, FOXE1, FOXJ2, FOXJ3, FOXK1, FOXL2, FOXL2NB, FOXN2, FOXO1,
FOXQ1, FOXS1, FPGS, FRA10AC1, FRAS1, FRAT2, FREM2, FRG1, FRG1BP, FRMD3, FRMD5, FRMD6-AS1, FRS2, FRS3, FRY, FSCN1, FSCN2, FSIP2, FST, FSTL4, FTCDNL1, FTSJ1, FTSJ3, FTX, FUBP1,
FUCA1, FUCA2, FUNDC1, FUT8, FUZ, FXN, FXR1, FXR2, FXYD3, FXYD5, FXYD7, FYB2, FYN, FZD4, FZD5, FZD7, FZD8, FZD9, FZR1, G3BP1, GAA, GAB1, GAB2, GABBR2, GABPB2,
GABRA5, GABRB1, GAD1, GADD45B, GADD45G, GAK, GAL3ST4, GALK1, GALM, GALNS, GALNT10, GALNT11, GALNT12, GALNT14, GALNT16, GALNT18, GALNT2, GALNT4, GALT, GAMT, GAPVD1, GAREM1, GAREM2, GARIN1A, GAS1,
GAS2L1, GAS6, GASK1B, GATA3, GATA6, GATAD1, GATAD2A, GATAD2B, GATB, GATM, GBA1, GBA1LP, GBA3, GBE1, GBX1, GBX2, GCFC2, GCG, GCH1, GCHFR, GCLC, GCLM, GDAP1L1, GDAP2, GDE1,
GDF1, GDF15, GDF5, GDF6, GDF7, GDF9, GDNF, GDPD1, GDPD2, GDPD3, GDPD5, GDPGP1, GEM, GEMIN4, GET4, GFER, GFI1, GFI1B, GFM1, GFOD1, GFRA1, GGA1, GGA3, GGACT, GGCT,
GGNBP1, GGT7, GGTA1P, GH1, GH2, GHITM, GHR, GHRLOS, GIGYF1, GINM1, GINS4, GIPC3, GJA10, GJC1, GJC3, GJD3, GK5, GLB1L3, GLCE, GLI1, GLI3, GLIPR1L1, GLIPR1L2, GLIPR2, GLIS2,
GLOD5, GLP2R, GLRA1, GLRA2, GLRX, GLTP, GLTPD2, GLUD2, GMFB, GMIP, GON7, GPAT4, GRK2, HAPSTR1, HDHD5, HROB, HYCC1, HYCC2, IFT38, INAVA, INKA1, INKA2, INSYN2A, INSYN2B, INTS15,
KCNJ5-AS1, KNL1, LIAT1, LINC01621, LINC02210, LINC02389, LINC02716, LINC02870, LINC02872, LINC02875, LINC02908, LINC02913, LINC03040, LRATD1, LRATD2, LRRC8C-DT, MAIP1, MEIOC, MIDEAS, MIMS2, MINDY1, MINDY2, MIR1915HG, MIR646HG, MISO1,
MIX23, MTNAP1, MTRES1, MUCL3, MYG1, NALF1, NCBP3, NHSL1-AS1, NIBAN2, NIPSNAP2, NKAPD1, NOP53, ODAD1, ODAD3, ODR4, OTULINL, PABIR1, PCOTH, PGCKA1, PHETA2, PIERCE1, PKD1L1-AS1, POFUT3, POFUT4, POLR1G,
POPDC1, POPDC1-AS1, POU2AF3, PPP3CA-DT, PRMT2IP, RAB5IF, RBIS, RETREG2, RETREG3, REX1BD, RIGI, RIPOR2, RIPOR3, RRM2, RTL10, RTL8A, SACK1D, SACK1H, SAXO5, SGF29, SLIRP-OT1, SMIM29, SOFU1, SPACDR, SPMIP4,
SPOUT1, SPRING1, STMP1, STUM, TAFA2, TAFA3, TAFA5, TASOR2, TEDC1, TENT5A, TENT5C, TEX47, TEX55, TIMCC, TLCD3B, TLE5, TMEM121B, TMEM266, TMEM267, TRAPPC14, TRIR, TRMO, TSLIG3A, TSLIG3C, TSPOAP1,
UQCC4, UTP25, VCF1, VCF2, VEGFD, VMA22, VPS35L, VSIR, WHRN, XTBD1, YJU2, ZBED11, ZFTA, ZFTRAF1
